Organism: Homo sapiens
Source: Enrichr
Each entry lists genes read from a pathway figure of a published paper.

SUZ12, YY1, DROSHA, AGO1, DGCR8, EZH2 (PMC5855681 F2)
AGO4, AGO2, AGO3, DROSHA, AGO1, DGCR8 (PMC5855695 F1)
AR, EBP, IRS1, NMBR, MMP9 (PMC5855797 F2)
IRS1, PTEN, PDK1, GHSR, PDK2 (PMC5855797 F6)
GCLC, BAD, NOX4, BCL2, ELK1, BID, SOD2 (PMC5815915 F8)
MC2R, PRKAR1A, GNAS, PDE11A, PDE8B, PRKACA (PMC5857537 F7)
CD86, CD4, STAT1, IFNG, CD80, CTLA4, AHR (PMC3748765 F1)
CYP17A1, POR, CYP11A1, STAR, HSD17B6 (PMC5857625 F7)
PAK1, CDK6, CCND1, CDK4, E2F1, GRB2, CDC42 (PMC5858164 F7)
SYK, CARD9, TRAF6, BCL10, PLCG2, MALT1 (PMC3531730 F6)
IL22, IL21, IL23R, STAT3, IL22B, CD5L (PMC5858703 F4a)
BMP4, FOXE3, SIX3, PROX1, BMP7 (PMC1828075 F2)
ADAM17, STAT3, IL6R, ADAM10, IL6ST (PMC5858971 F1)
BAX, ATM, CDC25A, ATR, CDC25C (PMC5859524 F1)
MYD88, IRF3, TNF, TLR4, TLR3 (PMC5860983 F11)
SSB, PCNA, TOPBP1, ATR, ATRIP (PMC5861430 F8)
TGFB1, NOTCH1, ERBB4, STAT3, TRAF6 (PMC5863305 F1)
GK5, POR, GAD2, GAPDH-PS15, GAPDH, CS (PMC2797409 F3)
MAVS, MPC1, IFNA1, STAT2, IRF3, TYK2, TLR3 (PMC5863502 F2)
ARG1, CPS1, ASL, OTC, SIRT3 (PMC5863732 F3)
LATS2, LATS1, MST1, FAS, KRAS, ARAF, MDM2 (PMC5863775 F1)
FDPS, MVK, DNAJA1, PMVK, MVP, MVD (PMC5864191 F2)
MYD88, SARM1, IRF7, TLR10, TLR3 (PMC5865411 F8)
MYD88, CHGA, TNF, TLR4, TLR3 (PMC5865869 F3)
TAFAZZIN, ANKRD1, VCAM1, CCN2, CCN1, ICAM1 (PMC5866970 F2)
TGFB2, TAFAZZIN, MST1, MYC, CCN2 (PMC5866970 F3)
SOCS3, STAT3, IL13, IL10RB, IL10RA, GAA, TYK2, JAK1 (PMC5867300 F1)
SRC, ROCK2, CAV1, MMP9, CD99 (PMC5867880 F3)
SHH, MMP1, SMO, HGF, MMP9, MMP1A (PMC4120684 F2)
MYD88, EGF, TRAF5, TRADD, TRAF3, TRAF2, RELB (PMC5868594 F2)
CDT1, ORC2, TDG, MYC, TET2, ME3, CDC6, TDG-PS (PMC3467044 F9)
TRB, TRA, MAPK1, MTOR, PFKP (PMC6834155 F4)
MYD88, MAVS, TBK1, CGAS, RHD, TYK2, ADAR (PMC5869526 F1)
MKKS, EGF, MMP2, CCR7, GRB2, PGD, EGFR, PGF (PMC3763401 F1)
CD40, LTBR, GBF1, FBXL15, RELB (PMC5869671 F1)
ANXA1, GSTP2, GSTP-PS, ALOX5, GSTP1, PGD, PTGR1, PGF (PMC5869742 F7)
ATG101, TFEB, ULK1, AMBRA1, ATG13 (PMC5869864 F3)
NIN, STAT4, PTEN, S100A4, DNMT1 (PMC3436276 F7)
EGF, GSK3B, APC, LRP6, LRP5, GRB2, EGFR (PMC5871897 F4)
GSK3B, APC, TNKS, LRP6, LRP5, GRB2, GIP, EGFR (PMC5871897 F8)

Collection: PFOCR Pathways 2023
